# protein-arginine omega-N symmetric methyltransferase activity

Organism: Canis lupus familiaris
Source: Gene Ontology annotations
Aspect: molecular function
Evidence codes: IBA biological aspect of ancestor; IEA electronic annotation

Catalysis of the addition of a second methyl group to methylated peptidyl-arginine. Methylation is on the terminal nitrogen (omega nitrogen) residue that is not already methylated, resulting in symmetrical peptidyl-N(omega),N'(omega)-dimethyled arginine residues.

Genes annotated directly (4):
- PRMT5 (protein arginine methyltransferase 5): enables, IEA
- PRMT7 (protein arginine methyltransferase 7): enables, IEA
- PRMT9 (protein arginine methyltransferase 9): enables, IEA
- NDUFAF7 (NADH:ubiquinone oxidoreductase complex assembly factor 7): enables, IEA; IBA

Identifier: GO:0035243
Synonyms: protein arginine omega-N symmetric methylase activity; protein arginine omega-N symmetric methyltransferase activity
Parent terms: is a protein-arginine N-methyltransferase activity
